SLC25A24
Homo sapiens, miEAA, NPInter mature

microRNAs (36):
hsa-miR-1264, hsa-miR-154-3p, hsa-miR-186-3p, hsa-miR-191-3p, hsa-miR-196a-3p, hsa-miR-196b-3p, hsa-miR-205-3p, hsa-miR-21-3p, hsa-miR-3133, hsa-miR-3173-3p, hsa-miR-335-3p, hsa-miR-33a-3p, hsa-miR-371a-3p, hsa-miR-374a-3p, hsa-miR-376a-5p, hsa-miR-378a-3p, hsa-miR-4261, hsa-miR-4458, hsa-miR-4500, hsa-miR-455-3p, hsa-miR-494-3p, hsa-miR-499a-3p, hsa-miR-513a-3p, hsa-miR-548c-3p, hsa-miR-548m,
hsa-miR-583, hsa-miR-586, hsa-miR-606, hsa-miR-607, hsa-miR-657, hsa-miR-659-3p, hsa-miR-664a-3p, hsa-miR-876-3p, hsa-miR-889-3p, hsa-miR-9-3p, hsa-miR-98-5p
